Organism: Xenopus tropicalis
Source: Alliance of Genome Resources disease annotations
Evidence codes: IEA electronic annotation

Associated genes (1):
- camsap1 (calmodulin regulated spectrin associated protein 1): implicated via orthology, IEA based on CAMSAP1 (Hsa)

Disease: complex cortical dysplasia with other brain malformations 12
A complex cortical dysplasia with other brain malformations characterized by severe to profound neurodevelopmental delay with absent speech, central hypotonia, peripheral spasticity, cortical visual impairment, and dysmorphic craniofacial features that has material basis in homozygous or compound heterozygous mutations in the CAMSAP1 gene on chromosome 9q34.
Identifier: DOID:0061141
Synonyms: CAMSAP1-RELATED NEURONAL MIGRATION DISORDER; CDCBM12; CORTICAL DYSPLASIA, COMPLEX, WITH OTHER BRAIN MALFORMATIONS 12
Parent terms: is a autosomal recessive disease; is a complex cortical dysplasia with other brain malformations
